microRNA set: AT3G48770
Species: Arabidopsis thaliana
Database: miEAA, NPInter mature

microRNAs (5):
- ath-miR837-5p
- ath-miR2936
- ath-miR3434-5p
- ath-miR413
- ath-miR5654-3p
